Organism: Danio rerio
Source: Alliance of Genome Resources disease annotations
Evidence codes: IEA electronic annotation

Associated genes (1):
- dmd (dystrophin): implicated via orthology, IEA based on DMD (Hsa), Dmd (Mmu)

Disease: Becker muscular dystrophy
A muscular dystrophy that involves slowly worsening muscle weakness of the legs and pelvis, and has material basis in X-linked recessive inheritance of mutation in the dystrophin gene on chromosome Xp21.
Identifier: DOID:9883
Synonyms: Becker's muscular dystrophy; benign congenital myopathy; benign pseudohypertrophic muscular dystrophy; BMD; muscular dystrophy, Becker type; pseudohypertrophic progressive muscular dystrophy, Becker type
Parent terms: is a muscular dystrophy
